GO term: gap junction
Species: Drosophila melanogaster
Database: Gene Ontology annotations
Description: A cell-cell junction composed of pannexins or innexins and connexins, two different families of channel-forming proteins.
Identifier: GO:0005921
Synonyms: communicating junction; gap junction macula; gap junction plaque; macula communicans; zonula communicans
Parent terms: is a cell-cell junction
Aspect: cellular component
Evidence codes: IBA biological aspect of ancestor; IDA direct assay; IEA electronic annotation; IMP mutant phenotype

Genes annotated directly (8):
- Inx2 (Innexin 2): is active in, IBA | located in, IDA PMID:10352230; IDA PMID:10888681; IDA PMID:19038051; IDA PMID:23894431; 1 more
- Inx3 (Innexin 3): is active in, IBA | located in, IDA PMID:10888681; IDA PMID:19038051; IDA PMID:23894431; IEA
- Inx5 (Innexin 5): is active in, IBA | located in, IDA PMID:11960713; IEA
- Inx6 (Innexin 6): is active in, IBA | located in, IDA PMID:11960713; IEA
- Inx7 (Innexin 7): is active in, IBA | located in, IDA PMID:10352230; IEA
- ogre (optic ganglion reduced): is active in, IBA | located in, IDA PMID:19038051; IDA PMID:23894431; IEA
- shakB (shaking B): is active in, IBA | located in, IMP PMID:19084406; IDA PMID:9428764; IEA
- zpg (zero population growth): is active in, IBA | located in, IDA PMID:11973283; IDA PMID:19038051; IEA
